Gene list: MHCC97-L_cell
Species: Homo sapiens
Database: Enrichr library Jensen TISSUES
Set type: genes or proteins expressed in a tissue or cell type
Resource: http://tissues.jensenlab.org/

Genes (11):
CHST11, CHST13, TLN2, MIR137, SPRY4, HSA-MIR-503-5P, SPRY4-IT1, TLN1, DLGAP5, TMPRSS4, PLPP5
